PMC9186757-aging-14-204093-s002.xlsx-GSE101685 UP-Supplementary Table 1 Up-regulated And Down-Regulated Genes In Four Hepatocellular Carcinoma GSE Datasets
Homo sapiens, Enrichr library Rummagene signatures

Study: PMC9186757, GSE101685
Set type: gene sets mined from supplementary tables of open-access papers
Resource: https://rummagene.com/

Labelled up (167):
GINS1, EPPK1, CCDC34, ACSL4, TTK, CD24, CDK1, CAP2, CDC6, BUB1, KIF20A, SULT1C2, CTHRC1, UBE2T, KPNA2, SPP1, EPCAM, GJC1, TYMS, BEX1, SLC44A5, HELLS, CD109, APOBEC3H, PEG10,
ATAD2, COCH, FANCI, GTSE1, ELOVL7, PRKAA2, CCNB2, PTTG1, TOP2A, KIF4A, NUSAP1, KDM5D, DEPDC1, SPC25, APOBEC3F, CCNB1, PRR11, MICB, RFC4, CDCA7, SSX3, AKR1B10, PLCB1, GMNN, PRC1,
MICA, MELK, IGF2BP3, NQO1, APOBEC3D, ZNF880, OIP5, CDKN2C, SSX6P, MKI67, CDC7, RRM2, DEPDC1B, CENPK, FLVCR1, NUF2, CDKN2A, E2F7, CENPL, BUB1B, RACGAP1, ANLN, TRIM71, E2F8, STXBP6,
ROBO1, TPX2, RAD51AP1, FEN1, UHRF1, CCNA2, IQGAP3, DLGAP5, DKK1, KIF23, CDCA3, ZWINT, FAM3B, HMMR, RPS4X, KIF14, BIRC5, EME1, COL15A1, CENPU, SSX2B, CCNE2, EIF1AY, ENAH, XK,
EZH2, KIF4B, SSX9P, PSPH, BEX2, B3GNT5, SSX8P, CKAP2, APOBEC3B, NCAPG, SSX5, MCM8, TSPAN8, PCLAF, NDC80, PTTG2, ASPM, DTL, MTFR2, EIF1AX, APOBEC3G, CDKN3, DDX3Y, NEK2, DNAJC6,
H2AX, TDRKH, TRIP13, CENPW, SPINK1, KIF11, SSX4B, CEP55, FANCD2, GAS2L3, CKS2, LRRC1, PTTG3P, MDK, MCM6, MAD2L1, GPC3, AKR1B15, KIF2C, CENPF, CDC20, STMN1, ECT2, SSX7, MMP12,
AURKA, CCL20, GPSM2, SACK1D, PBK, TUFT1, SFN, RBM24, MCM2, SSX2, SSX4, CLGN, SSX1, NEB, FOXM1, ASRGL1, SGO2
